zinc ion transmembrane transport
Saccharomyces cerevisiae S288C, Gene Ontology annotations

A process in which a zinc II ion is transported from one side of a membrane to the other by means of some agent such as a transporter or pore.

Identifier: GO:0071577
Synonyms: zinc II ion transmembrane transport; zinc ion membrane transport; zinc transmembrane transport
Parent terms: is a zinc ion transport; is a monoatomic cation transmembrane transport
Child terms with annotated genes: zinc ion import into organelle (1); zinc ion import across plasma membrane (2)
Aspect: biological process
Evidence codes: IBA biological aspect of ancestor; IEA electronic annotation

Genes annotated directly (3):
- COT1 (metal cation transporter COT1): involved in, IBA
- YKE4 (Zn(2+) transporter YKE4): involved in, IBA
- ZRC1 (Zn(2+) transporter ZRC1): involved in, IBA

Genes annotated directly: involved in, IEA (4):
ZRT3, ZRG17, ZRT1, ZRT2

Further genes annotated to more specific terms (1):
MSC2
